resistance to chemicals: normal (L-1,4-dithiothreitol)
Nakaseomyces glabratus CBS 138, Candida Genome Database phenotype annotations

Parent terms: is a resistance to chemicals: normal

Genes whose perturbation gives this phenotype (1):
- HAC1 (transcription factor HAC1): null, haploid, classical genetics PMID:23382685
